AHRR (aryl hydrocarbon receptor repressor)
Homo sapiens, DoRothEA, low-confidence levels D and E

Confidence scale: A (highest, curated) to E (lowest, predicted from motifs or co-expression)

Confidence E, negative mode of regulation (26):
ALS2CL, CD163L1, CRHR2, CYB5R2, CYP1A1, CYP1B1, CYTL1, ELFN2, FABP5, GPR15, LAMC3, MINK1, MST1R, NKD2, NPAS1, PPARG, PROSER2, PTK7, RALGDS, RASSF5, RBKS, THSD4, TMEM119, TRPM4, WSB2,
ZFYVE28
